ATOH8 (atonal bHLH transcription factor 8)
Homo sapiens, ChEA3 tissue library, heart

Content: genes co-expressed with the factor in samples of this tissue

Co-expressed genes (300):
TMEM204 GGT5 ARRDC2 GSDMD ACVRL1 ADAM15 CCND3 CYGB COXFA4L2 MAP3K6 CLEC3B INPP5K ABTB1 NR1H2 PLPP1 KANK3 CHST7 NHERF2 AVPR2 TNS2 GHDC EGFL7 PLEKHF1 TNFSF12 TAMALIN
ZNF524 IL17RC TRADD CLTB CENPB AGFG2 MAPK11 CDC42EP4 FBXW5 RAMP3 SLC66A2 GPIHBP1 AGPAT2 HPCAL1 TINAGL1 TCN2 PPP1R12C TIMP4 CSDC2 COL5A3 SOX18 HTRA3 HRCT1 MAP1LC3A CLEC14A
SUN2 GAS2L1 LCN6 VSIR IFI35 ITPK1 CYP4B1 MAF1 HYAL2 CCDC107 EFNB1 RGCC ESRRA CLDN5 BORCS6 PSMB10 HDAC11 S1PR4 ACADS CABP1 NPDC1 ECHDC3 GJA4 CD300LG SLC25A42
FES PARP10 MAOA HSPA12B APOL3 CASKIN2 NBL1 TOM1 TMEM109 FXR2 SH3RF3 GUCD1 FBXO31 GNA11 IL15RA ST3GAL4 FBXL8 ZNF358 OSBPL5 GALNT15 WDR45 GSN JADE2 HIGD1B MOCS1
EXOC3L1 SPRYD3 HIP1R USHBP1 ABI3 SLC27A1 TREX1 GIMAP1-GIMAP5 TP53I13 MAP3K3 TWF2 SPSB3 LTC4S JOSD2 KLF15 CST3 PRADC1 MKNK2 SH2D3C KCNIP3 CALHM2 NME3 VPS4A KCNAB2 PTPRCAP
LGALS3 AIFM2 GALNT18 CCDC85B ST6GALNAC4 AIP NENF IFI27 HLA-E HAPLN2 SLC15A3 ENKD1 RIN3 MRPL41 RAPGEF3 CASTOR1 FBXL15 TTC38 SHARPIN SIGIRR STOML1 SLC52A3 ZBTB47 CARD10 MARCHF2
GYPC PDE2A BCL7B ST6GALNAC1 GATA2 TNIP2 THEM6 A4GALT NFKBIA DUSP26 ROBO4 RASL11A TLE5 SNCG IPO13 VAMP5 POR IRF7 SLC8B1 ECSIT MIR1199 COX4I2 SHROOM1 RPS6KA2 SEMA3G
RPS6KA4 ARHGEF37 CBX7 CTSF CDIPT MFNG SEPTIN4 CTSH HOGA1 CDK2AP2 CD79B HEYL EIF4EBP3 TCF15 SLC49A3 LCN10 NR1H3 DCXR ENTPD6 INHBB CPTP DPP7 EPN2 CUEDC1 C1QTNF1
RHOD LOC440461 CHRD PSMD8 MPG SLC6A8 MAP3K10 ASB13 TCAP SMIM29 PPP6R2 C1QTNF5 ARHGEF10L MCRIP2 PWWP2B LIN7B SERPINA3 TMCO4 LYSMD2 TGFBR2 PNPLA2 GMPR CTDSP1 ZER1 ACADVL
PACSIN3 UBL4A BAIAP2 FCSK IFNGR1 TNNI3 RABEP2 GUK1 TSSC4 SPR ENG MRPL23 PLA2G5 TFEB REX1BD GPX3 NINJ1 INAFM1 SERPING1 MUL1 SERPINF1 ARHGAP27 LRP3 H2AJ BSG
NUCB1 RILP BAD BTBD6 SIRT2 THRA CIAO3 PCYT2 HMOX2 IFRD2 SLC45A1 DOHH PLEKHM2 TMEM140 DUSP23 ZNF865 ANXA11 LRPAP1 GCAT ZP1 ADCY3 C8orf82 RPS19BP1 SLC39A3 ACOT8
FGR MT1E PARVB PDK2 FAM110D ECH1 ZNF541 CTSD NDUFB7 CPAMD8 MFGE8 PEX16 PHC2 C1R ICAM2 SSNA1 PREB PYCR2 CHST3 NACC2 EML3 GRK5 TST EEFSEC AGT
